abnormal nasal cavity morphology
Mus musculus, Mouse Genome Informatics, Mammalian Phenotype annotations of single-gene genotypes

any structural anomaly of the cavity of the respiratory tract that extends from the nares to the pharynx; the nasal cavity is lined with ciliated mucosa

Identifier: MP:0002237
Synonyms: abnormal cavity of nose morphology; abnormal cavity of olfactory apparatus morphology; abnormal nasal canal morphology; abnormal nasal conduit space morphology; abnormal nasal fossa morphology; abnormal olfactory cavity morphology
Parent terms: is a abnormal nose morphology
Child terms with annotated genes: absent nasal cavity (3); nasal obstruction (1)

Genes whose perturbation gives this phenotype (28):
- Aldh1a3 (aldehyde dehydrogenase family 1, subfamily A3): Aldh1a3<tm1.1Pcn>/Aldh1a3<tm1.1Pcn> PMID:14623956
- Atp11a (ATPase, class VI, type 11A): Atp11a<tm1a(KOMP)Wtsi>/Atp11a<tm1a(KOMP)Wtsi>
- Cert1 (ceramide transporter 1): Cert1<tm1a(KOMP)Wtsi>/Cert1<tm1a(KOMP)Wtsi>
- Cfap206 (cilia and flagella associated protein 206): Cfap206<tm1.2Gos>/Cfap206<tm1.2Gos> PMID:32376681
- Csgalnact1 (chondroitin sulfate N-acetylgalactosaminyltransferase 1): Csgalnact1<tm1.1Migar>/Csgalnact1<tm1.1Migar> PMID:30459452
- Dhcr7 (7-dehydrocholesterol reductase): Dhcr7<tm1Fdp>/Dhcr7<tm1Fdp> PMID:11230174
- E2f4 (E2F transcription factor 4): E2f4<tm1Lees>/E2f4<tm1Lees> PMID:10983976
- Eda (ectodysplasin-A): Eda<Ta>/Y PMID:13103353; Eda<Ta>/Eda<Ta> PMID:13103353
- Ehbp1l1 (EH domain binding protein 1-like 1): Ehbp1l1<tm1a(EUCOMM)Wtsi>/Ehbp1l1<tm1a(EUCOMM)Wtsi>
- Gas2l2 (growth arrest-specific 2 like 2): Gas2l2<tm1a(KOMP)Wtsi>/Gas2l2<tm1a(KOMP)Wtsi> PMID:30665704
- Gli3 (GLI-Kruppel family member GLI3): Gli3<Xt>/Gli3<Xt> PMID:6049666
- Gsc (goosecoid homeobox): Gsc<tm1Pgr>/Gsc<tm1Pgr> PMID:7555718; Gsc<tm1Bhr>/Gsc<tm1Bhr> PMID:7555726
- Hesx1 (homeobox gene expressed in ES cells): Hesx1<tm1Icar>/Hesx1<tm1Icar> PMID:9620767
- Hhat (hedgehog acyltransferase): Hhat<Tg(TFAP2A-cre)1Will>/Hhat<Tg(TFAP2A-cre)1Will> PMID:23055936
- Morc2a (microrchidia 2A): Morc2a<em1(IMPC)Wtsi>/Morc2a<em1(IMPC)Wtsi>
- Otx2 (orthodenticle homeobox 2): Otx2<tm1Sia>/Otx2<+> PMID:7590242
- Pax6 (paired box 6): Pax6<Sey>/Pax6<Sey> PMID:1684639
- Psph (phosphoserine phosphatase): Psph<tm1a(EUCOMM)Hmgu>/Psph<tm1a(EUCOMM)Hmgu>
- Rpgrip1l (Rpgrip1-like): Rpgrip1l<tm1a(EUCOMM)Wtsi>/Rpgrip1l<tm1a(EUCOMM)Wtsi>
- Rpl38 (ribosomal protein L38): Rpl38<Ts>/Rpl38<+>
- Sfn (stratifin): Sfn<Er>/Sfn<Er> PMID:6643653
- Sh3pxd2a (SH3 and PX domains 2A): Sh3pxd2a<tm1b(EUCOMM)Wtsi>/Sh3pxd2a<tm1b(EUCOMM)Wtsi>
- Six1 (sine oculis-related homeobox 1): Six1<tm1Kwk>/Six1<tm1Kwk> PMID:14695375; Six1<tm1Mair>/Six1<tm1Mair> PMID:12834866
- Smg9 (SMG9 nonsense mediated mRNA decay factor): Smg9<tm1b(EUCOMM)Wtsi>/Smg9<tm1b(EUCOMM)Wtsi>
- Tcof1 (treacle ribosome biogenesis factor 1): Tcof1<tm1Mjd>/Tcof1<+> PMID:16938878
- Vax1 (ventral anterior homeobox 1): Vax1<tm1Pgr>/Vax1<tm1Pgr> PMID:28771384
- Zeb1 (zinc finger E-box binding homeobox 1): Zeb1<Tw>/Zeb1<Tw> PMID:10669096; Zeb1<Tw>/Zeb1<Tw> PMID:11776395
- Zfp423 (zinc finger protein 423): Zfp423<tm1Reed>/Zfp423<tm1Reed> PMID:17521568

Further genes annotated to more specific terms (4):
Ccno, Col2a1, Pgap1, Rdh10
